Organism: Candida albicans SC5314
Source: Candida Genome Database phenotype annotations

Genes whose perturbation gives this phenotype (12):
- ARC15 (Arc15p): null, heterozygous diploid, competitive growth PMID:17604452
- ARC18 (Arc18p): null, heterozygous diploid, competitive growth PMID:17604452
- ARC19 (Arc19p): null, heterozygous diploid, competitive growth PMID:17604452
- ARC35 (Arc35p): null, heterozygous diploid, competitive growth PMID:17604452
- ARP2 (actin-related protein 2): null, heterozygous diploid, competitive growth PMID:17604452
- ARP3 (actin-related protein 3): null, heterozygous diploid, competitive growth PMID:17604452
- CCT3 (chaperonin-containing T-complex subunit): null, heterozygous diploid, competitive growth PMID:17604452
- CCT6 (chaperonin-containing T-complex subunit): null, heterozygous diploid, competitive growth PMID:17604452
- CCT8 (chaperonin-containing T-complex subunit): null, heterozygous diploid, competitive growth PMID:17604452
- CDR1 (ATP-binding cassette multidrug transporter): null, heterozygous diploid, competitive growth PMID:17604452
- CMD1 (calmodulin): null, heterozygous diploid, competitive growth PMID:17604452
- KAP120 (Kap120p): null, heterozygous diploid, competitive growth PMID:17604452

Phenotype: resistance to chemicals: decreased (cytochalasin D)
Parent terms: is a resistance to chemicals: decreased
